# glucose-6-phosphate dehydrogenase activity

Organism: Candidozyma auris
Source: Gene Ontology annotations
Aspect: molecular function
Evidence codes: IEA electronic annotation

Catalysis of the reaction: D-glucose 6-phosphate + NADP+ = D-glucono-1,5-lactone 6-phosphate + NADPH + H+.

Genes annotated directly (1):
- CJI97_004902: enables, IEA

Identifier: GO:0004345
Synonyms: 6-phosphoglucose dehydrogenase activity; D-glucose 6-phosphate dehydrogenase activity; G6PDH; glucose 6-phosphate dehydrogenase (NADP) activity; glucose-6-phosphate 1-dehydrogenase activity; NADP-dependent glucose 6-phosphate dehydrogenase activity
Parent terms: is a oxidoreductase activity, acting on the CH-OH group of donors, NAD or NADP as acceptor
